Disease: autosomal recessive progressive external ophthalmoplegia with mitochondrial DNA deletions 5
Species: Saccharomyces cerevisiae S288C
Database: Alliance of Genome Resources disease annotations
Description: A chronic progressive external ophthalmoplegia that has material basis in homozygous or compound heterozygous mutation in the TOP3A gene on chromosome 17p11.2.
Identifier: DOID:0111524
Synonyms: PEOB5; progressive external ophthalmoplegia, autosomal recessive 5
Parent terms: is a Progressive External Ophthalmoplegia with Mitochondrial DNA Deletions, Autosomal Recessive
Evidence codes: IEA electronic annotation

Associated genes (1):
- TOP3 (DNA topoisomerase 3): implicated via orthology, IEA based on TOP3A (Hsa)
